# SP1 neuron

Organism: Drosophila melanogaster
Source: FlyBase phenotype annotations (phenotypic class, or the anatomical structure affected)

Bilaterally paired neuron of the embryo/larva. Each (?) abdominal segment contains a pair of SP1 neurons with an axon that crosses the ventral midline as part of the anterior commissure, wraps around the cell body of its contralateral partner and then extends anteriorly as part of the longitudinal connective. During development, these axons pioneer the anterior commissure and longitudinal connectives.

Genes whose perturbation gives this phenotype (5):
- elav (embryonic lethal abnormal vision): elav<5> PMID:17049509; elav<E476> PMID:17049509
- fra (frazzled): fra<unspecified> PMID:18948420
- sli (slit): sli<2> PMID:10102267
- mud (mushroom body defect): mud<3> (embryonic stage) PMID:26893348
- robo1 (roundabout 1): robo1<unspecified> PMID:9459439

Identifier: FBbt:00001367
Parent terms: is a pioneer neuron; is a larval CNS neuron
